Organism: Homo sapiens
Source: Orphanet rare diseases and associated genes

Associated genes (1):
- FBN2 (fibrillin 2): disease-causing germline mutation(s), PMID:20301560

Disease: Congenital contractural arachnodactyly
A rare connective tissue disorder characterized by multiple flexion contractures, arachnodactyly, kyphoscoliosis, abnormal pinnae and muscular hypoplasia.
Identifier: ORPHA:115
Parent terms: is a Overgrowth or tall stature syndrome with skeletal involvement; is a Distal arthrogryposis; is a Marfan syndrome and Marfan-related disorders
